# ditrans,polycis-polyprenyl diphosphate synthase [(2E,6E)-farnesyl diphosphate specific] activity

Organism: Dictyostelium discoideum
Source: Gene Ontology annotations
Aspect: molecular function
Evidence codes: IBA biological aspect of ancestor; IEA electronic annotation

Catalysis of the reaction: (2E,6E)-farnesyl diphosphate + n isopentenyl diphosphate = a di-trans,poly-cis-polyprenyl diphosphate + n diphosphate.

Genes annotated directly (2):
- DDB_G0271830 (hypothetical protein): contributes to, IBA | enables, IEA
- DDB_G0291436 (hypothetical protein): contributes to, IBA

Identifier: GO:0045547
Synonyms: dehydrodolichyl diphosphate synthase activity
Parent terms: is a prenyl diphosphate synthase activity
